Transcription factor: HIF3A (hypoxia inducible factor 3 subunit alpha)
Species: Homo sapiens
Database: ChEA3 tissue library, heart
Content: genes co-expressed with the factor in samples of this tissue

Co-expressed genes (299):
EPS15L1 PPP1R13B LDB3 SMYD1 MTUS2 RNF207 MICAL3 HSPB7 MROH7-TTC4 CASZ1 MROH7 PRDM16 KCNH2 USP2 MYH7B MYO18A TMOD1 PGAP4 POPDC2 LIMS2 MTSS1 NFYC ADCY5 PRSS42P ALPK3
RASD2 SORBS2 SCN5A IQSEC1 CACNA1C LRSAM1 MLIP SOBP HRH2 MYOM1 OLFML2A SUN1 APCDD1 PPP1R14C MITF PYGB PACRG PRPF40B COQ4 ATP1B1 THRA KLHL3 CS DNAJC5G ABLIM1
MYO15B NCAM1 FITM1 DCAF5 ABR ARHGEF9 PMP22 EXOG PKP2 GABBR1 TRPM4 ADPRHL1 ADAM23 MGST3 SLC29A2 GYS1 PPP2R3B NACA JPH2 CORO6 RBM24 MTUS1 GNG7 TBC1D8 AMY2B
PTGR3 TCEA3 SLC41A1 RASSF4 MTARC2 PAN2 TNS1 ADAM1B ENOSF1 HID1 CDK18 MADD ESRRG FAXDC2 DENND4B ATG16L2 NDUFA10 EPM2AIP1 PRKACA BCL11A UNC45B TSPAN18 GALT EPN2 PARM1
TTYH2 PDHA1 SLC4A3 MEF2A S1PR1 RHOQ MYBPC3 TSPYL4 CAP2 PPP2R5A TNS2 MEF2D FN3K C2orf68 TRAPPC9 PLCXD3 RP11-667M19.9 VN1R1 RCOR3 TMEM116 FOXJ2 FBXL7 SYNPO2L TRAPPC12 DELE1
KANK2 PTGES3L NNT PRIMA1 SLC2A11 TLE2 TBC1D1 SLC20A2 TMEM198B RALGPS1 UBQLN2 PTP4A3 DUSP22 PLEKHA7 JUP TMEM50B TMEM201 RNF144A TRMT9B RMDN1 DMAC2 SLC6A8 TACC2 RP11-446H18.1 TBC1D4
ECHDC2 GBA2 SMARCD3 SYN1 TNFRSF13B ALDOC NFATC2IP COBL SMTN MDH2 SPEG THEM4 HIGD2A PPP1R12B PROB1 MTFR1L RNPC3 CASKIN2 PHYHD1 PRDM11 MYH7 RPRD1B MT-CYB AKAP1 RP11-257K9.8
SCMH1 ALDH6A1 LURAP1 SDHA NDUFA9 PER1 LRRC10 DUSP8P5 MCCC2 HACD1 PHF2 COA1 H2AZ2 MAP4 SLC7A6 SRL SNTA1 IDH2 ATP11A ENTPD6 DRC8 PGM5 ATP1A3 ST3GAL3 SLC1A3
CAND2 RRAGD TSPAN9 EZH1 ADHFE1 PHKA2 MTERF2 PTGR2 THSD4 BZW2 ADD1 SEC31B LETM1P2 OGDH PIK3R1 ARK2C NDUFV1 MXI1 DGCR6 NIPSNAP2 SUGP2 FGF9 UBE4B BTNL9 DNAAF9
FXYD6 TMEM94 NDRG3 RBFOX1 MYO7B TOB2 LRRC20 OBSCN LRIG1 MAN2C1 SATB1 LCN12 PRSS44P CHKB GOT2 DCAF8 SLC5A1 MSI2 RNF208 ATP5F1B CORIN PPP1R3E ALS2CL CRY2 FGF18
APOOL ASIC3 FBRSL1 ANKS1A DNM2 BTRC TSPOAP1 ZMAT1 SGCA AFAP1L1 DPY19L2P1 CRIP2 RCSD1 XK FSD2 KLHL30 PXMP2 PYROXD2 CD34 KLF11 FILIP1 USP13 PPTC7 RPL7L1P10 HAPLN2
ASB2 GPI TRMU EEF1A2 DLAT ACP6 GPD1L VAMP2 RAB11B CLUH HADHA NEURL1B MTND5P28 IL11RA RIC8B PHACTR1 PALLD DPF3 PCCA DPY19L2 EDA FAM3A ACTC1 GATA4
